# LBD19 (AT2G45410) (part 1 of 3)

Organism: Arabidopsis thaliana
Source: AGRIS AtRegNet

DAP-seq targets, PMID 27203113 (6817):
AT1G67760, CID3, MIR167a, AT1G19110, EMB1444, AT2G48100, AT2G13143, AT5G48650, NMT1, AT3G01520, NBS1, STP11, AT1G14780, ATL15, TRM20, CSLA14, AT5G45510, AT2G31370, AT3G57950, AT5G28295, PDV2, AT1G15670, AT1G79030, GATL7, PHT1;4,
AT2G17680, AT1G11100, CERK1, HEN1, AT5G27247, AT5G46730, AT4G24175, UNE12, AT4G18250, AT5G01710, TPS12, SOS1, PPa5, TLP10, AT1G05310, LGT8, CDPK6, AT5G08200, AT3G14390, SWI3C, ATFP8, AT5G23970, PP2A-4, NET3C, HDG8,
AT1G20990, AT5G52552, AT1G03440, EXO70C2, GR-RBP6, ADT5, UGT73C6, CYP81F2, AT1G04570, AT1G29960, AT1G73490, AT5G14890, AT4G37100, ENODL2, AT2G04190, AT1G22910, AT3G13370, AT1G76550, MPK18, AT5G64830, AT5G26320, LOV1, GLP10, AT4G15640, AT4G38200,
AT1G35513, ZFHD1, AT5G06670, ATCHX1, DRM2, AT3G57400, AT1G34575, AT1G68240, AT2G20500, AT1G21580, AT1G62660, AT4G38930, APC7, AT1G09400, AT1G54380, GH9B12, AT3G51620, AT5G26805, AT5G66970, AT5G58150, AT1G14460, PEX6, EIF4A1, AT4G02425, AT4G06551,
MAPKKK13, AT1G77530, AT4G18950, AT2G35810, GATA2, AT5G50350, HA8, ILA, AT2G12330, SK32, AT3G44784, PERK13, AT3G16160, UGT84B1, AT3G60320, SK18, AT1G69990, pEARLI4, AT5G43140, AT2G45840, AT1G29140, CYP704A1, AT5G42640, ATK1, PDIL1-5,
EDA18, PDE340, AT5G55060, AT5G04070, TCP2, PCFS4, AT5G44400, DPE1, UVR3, AT2G31130, AT1G62510, AT4G24130, AT1G75710, UGT88A1, AT5G39535, AT4G11750, HEMC, AT1G64530, NGA3, AT1G01453, GSL09, AT5G51105, AT1G06270, AT1G65483, AT5G42840,
AT1G61750, AT2G16530, BPC2, AT1G12600, AT3G11380, AT3G54940, AT4G31230, CDC5, AT3G03140, AT3G48900, AT4G05018, MGT4, scpl50, PEX10, AT5G27760, AT5G19570, AT4G39140, Cand2, ATSMC2, AT2G07170, AT5G47430, AT1G27180, ABCB28, EMB3143, AT3G01160,
AT3G02700, AT5G64550, SAB, FRB1, HDA9, HAT3.1, AT5G49040, PMR5, AT3G52050, AT5G61990, AT1G70270, AT1G24250, AT3G50990, AT5G08480, ASY2, AT5G43000, AT1G53645, AT5G24460, AT5G18150, PGK1, AT1G04790, AT2G02570, AT1G11850, OPS, AT1G79470,
AT1G30590, CRT1b, PI-4KBETA2, AT5G63710, AT1G23980, LARP1a, GATA23, LDL3, AT5G53750, CPK13, HA1, PIA1, AT1G53540, EPR1, AT5G19050, DRNL, AT1G19370, EIF4A-2, AT2G11820, AAC2, AT1G35880, RLK, NARA5, AT1G48405, AT1G65280,
IQD30, AT1G53200, AT5G11840, MC4, SCRL8, AT5G44569, AT1G76360, AMY1, AT4G19430, BGAL10, AT2G31410, LYK5, EIF3C, AT1G10120, BKI1, SAC8, SD2-5, RAB6A, AT3G25950, AT3G61820, AT3G18215, AT3G10980, Plsp2A, AT3G53400, AT5G45920,
AT3G46600, WHY1, AT1G53970, AT1G80630, AT1G11410, NDPK2, PP5.2, AT1G05577, SADHU6-1, LFR, CIP111, RECQSIM, RAD4, GATA1, HAC5, NAC3, AUR1, AT5G21130, CHX17, CHLM, RLP39, AT2G26690, AT1G20470, NUDT24, NIC1,
AT3G48510, AT3G53402, APT3, AT4G14815, AT4G29750, AT5G38680, CYP83A1, PPK1, CDC2, AT5G41730, AT4G06608, PA200, CRR42, AT5G03330, GLP4, AT4G08455, AT5G22100, AT1G80200, AT1G59860, AT1G30925, KEU, ZAT, ZPR4, ATB' GAMMA, AT3G21610,
TUB8, ARF9, AT3G52470, OTS2, AT2G42425, CRR28, AT3G48440, AT4G14905, AT4G32630, AT3G58630, AT5G20660, PYL2, AT2G19240, AT4G09731, AT5G63195, TIFY7, RPL24A, AT5G50860, EXO70H8, AT3G63340, AT5G35331, AT3G16580, Tic20-V, AT4G18593, ATX2,
AT4G11690, AT5G42560, ADK2, CRK19, NHX8, SLK2, AT1G68980, AT3G06150, BRM, AT1G11660, PIE1, AT5G17650, AT1G28280, PYL7, AT4G34180, CYP71B28, AT1G69910, AT2G08986, AT1G63860, GTR2, NPC3, AT5G23820, AT1G49850, INV-E, ARA-2,
IRX12, AT1G47730, AT1G19230, AT5G40595, AT1G31490, AT2G47680, TRP1, AT5G66900, AT1G60120, AT1G32860, AT2G43700, AT5G45410, AT1G04680, AT3G47630, AT1G75640, AT3G05685, AT3G10585, RECQI1, ATH9, AT5G66562, AT4G18450, AT5G35111, AT1G65550, AT4G22770, AT3G01750,
TET4, AT1G03050, AT5G59190, ICE1, GPAT3, AT1G22270, PSBP-1, AT1G03340, NRPD2B, EIF3A, MUS81, AT3G07440, RGXT2, AT3G18180, AT2G40400, SCPL34, AT5G11680, AT3G55390, AT2G46520, AT4G04221, AT3G14517, AT2G36854, AT3G17800, AT3G15860, AT3G12420,
AT4G03565, TRM4, AT2G31141, AT5G17600, AT5G40910, AT1G63870, HSP81-2, AT1G78010, NAC046, AT5G16900, AT4G30940, AT1G05120, RVE1, AT1G04700, AT4G27595, AT4G27840, PSAT1, AT1G50980, AT5G14090, AT4G16530, AT3G44610, TRM23, sks5, AT3G49370, AT4G30350,
AT2G27240, AT4G12010, EMB2770, AT1G21660, AT3G13650, ATMAK3, AT5G56369, AT4G32060, GYRB2, ATERDJ3A, LSF2, AT2G01820, TYRDC, AT5G17660, AT2G20330, MYB118, AT5G26150, SUE4, RBP47C', AT5G63630, AT3G09730, AT5G03250, PAP1, AT5G56040, AT4G13710,
AT1G12390, AT1G17820, AT1G61640, AT4G30310, AT3G61198, AT5G18600, AT2G30032, AT1G14640, COR15B, TPR1, AT4G39952, AT5G37381, BRG3, EMB2369, AT4G24110, AT4G18570, AT5G25590, emb1513, AT5G42950, ASG8, PEN3, AT5G05020, AT1G79870, UPL6, AT5G18130,
AT1G67530, AT2G35920, AT2G37470, GT18, LOG2, MSH3, AT1G63830, LLG3, GSTF2, VAM3, CalS7, AT3G16850, AT2G07806, EMF1, TPR8, SCRL1, ILP1, AGC1.5, GRP19, AT5G04610, LIG6, MTHFR1, AT1G01540, LBD7, AT4G03490,
ATPMEPCRB, UBC4, AT3G06520, AT5G01712, AT1G75261, AT2G25409, PUM4, LSH8, AT2G03110, MDP40, PKS4, AT3G32047, SCR, GLIP4, AT3G53590, CDC27a, UBC6, AT5G39861, AT3G61090, IPT5, AT5G09443, AT4G38070, AT3G29727, CYP705A1, AT3G61700,
ROXY2, HTA12, AT4G18282, AT3G05975, PRAF1, AT2G46140, AT5G37930, AT4G15715, AT5G37620, AT4G13575, AT3G24480, XPB2, AT5G06410, ESB1, AT3G55760, PDCB4, AT3G57830, AT3G60090, AT1G56423, AT5G14600, AT4G33150, AT2G22890, AT2G38870, AT3G11870, AT1G10400,
MBD11, PAO3, PAD3, AT4G32175, HXK1, AT4G13150, AT3G46500, NF-YC7, AT5G28760, AT5G49430, AT1G12080, AT1G79190, AT4G36988, AT4G00530, PUB14, RCN1, AT4G13960, AT5G25930, UAP56a, AT4G31010, APS3, AT1G12070, AT5G17670, VLN4, CER7,
SMC3, AT2G19230, AT2G39805, AT4G21445, AT1G61900, AT5G60700, AT2G29500, TCP9, CSTF64, AT4G35030, AT5G47090, AT1G75580, AT3G25400, AT3G11964, AT3G13525, GHR1, AT3G54160, PG2, AT3G45460, AT5G49280, AT5G16210, AT2G42300, AT5G11650, NHX1, DOT2,
PIRL9, TPPJ, BLH6, AT1G67910, AT3G07250, AT5G44572, AT2G20950, AT3G50380, GTE4, AT3G23420, AT1G04140, AT3G14060, AT2G36220, AT4G27100, KCS19, AT4G18650, MAPKKK18, AT5G65470, WRKY6, AT2G01090, AT2G30720, AT1G15410, AT5G08750, AT1G60200, AT5G29629,
AT5G03110, AT5G65220, PRA1.B2, AT3G60300, DJ1B, AT1G66460, SEC15B, AT5G44630, PSKR1, AT2G16900, ACP5, AT3G63090, AT1G54320, AT3G25610, ARPC4, AT1G01115, RGLG3, YUC8, AT5G57400, ELI3-1, AT1G79420, LHT1, WAG1, AT1G68160, AT5G48800,
AT2G33520, ADC1, AT2G40925, GUN5, BEE2, AT5G38750, AT3G07640, ERO2, CIPK19, AT2G33410, AT2G31985, AT5G03050, AT1G32140, Iqd4, AT3G12587, AT4G04480, AT4G06599, AT3G30510, AT3G49350, AT5G05070, AT3G58165, AT2G17036, AT3G27040, CIPK4, AT2G30060,
AT3G13940, AT4G00905, AT2G30690, AT3G10720, AT3G20170, LSD1, AT5G21080, CCP2, TLP7, AT2G17010, AT2G35900, AT5G58660, AT2G45810, AT5G05910, ROT3, AT4G36770, PIP5K3, AT3G11720, AT1G32390, CYP96A11, CXIP4, AT2G31460, COPT2, AT3G01030, GulLO1,
AT5G58210, AT1G49330, AT3G51150, AT1G76020, AT1G12320, AT3G59510, AT5G09800, ARA6, TDT, AT2G45850, BGLU31, ABCD1, EDA40, AT1G48950, NAC032, MAC3B, TRXF2, OZS1, SAUR36, AT3G02740, AT5G17530, AT5G19060, ORP2A, AT5G22070, AT1G71020,
AT5G58370, AT3G57120, AT5G22120, AO1, TGG3, DMP1, AT3G02640, AT5G61710, AT4G19520, AT3G51320, EMB3131, QSOX1, sks11, AT1G74470, OTP80, CYP77A9, GA2OX7, RLP30, MGDC, LTPG2, AT1G09980, SYP23, AT4G15450, IQD23, AT1G29195,
ACD1-LIKE, AT5G19800, AT2G32150, LGT9, AT1G74070, AT5G03880, PHT1;9, AT5G08570, AT2G07711, AT3G28705, AT1G79640, AT1G08610, AT3G31960, AT5G17725, ATLP-1, AT5G57060, AT3G19300, AT5G55570, PUB24, KAS III, BLH5, AT1G44790, AT5G50340, AT1G77800, AT1G67350,
AT3G28540, AT3G27420, EDA10, XBAT32, AT3G15830, GTC2, HB22, PLL1, ICK3, AT1G80130, AT3G62110, ATS3, AT5G44690, AHG2, AT2G13980, AT1G05291, ckl12, AT3G60730, AT5G57123, CYP94C1, AT5G56460, JMJD5, AT2G27315, KAO2, AT3G19950,
ERF104, DJ1A, AT5G22610, AT2G20050, AT5G61590, AT4G19180, DEL1, ARF16, AT2G28810, AT1G51870, SLO1, AT5G18550, FBP, IRE1A, emb2411, AT5G25070, AT5G02540, AT2G45340, AT2G06170, AT2G41231, PHT1;6, AT3G55780, AT3G54290, AT3G43250, CDKB1;1,
LPPgamma, AT1G59660, AT1G01260, AT1G64500, IKU2, AT2G22590, AT5G47570, AT1G73210, PDS1, PBRP, AtPOT1b, AT3G15680, AT4G37420, AT2G14880, NIC2, AT3G16940, pde194, AT4G36520, AT5G04420, AT5G45570, AT3G19320, CIPK26, UTR2, CXIP2, UFO,
AT1G09750, CRK29, AT1G12960, HHP2, AT3G45040, AT3G18360, AACT1, AT3G01790, AT3G01513, AT1G17410, AT4G25870, PIP5K2, AT4G17430, AT1G57600, AT3G58930, AT2G25010, RCD1, AT3G49890, AT3G21620, AT1G43997, CTF7, STT3A, emb1974, AT1G17340, AT2G40085,
AT2G15440, AT4G39550, AT3G53320, AT4G33390, AT3G56470, PDLP1, GER3, AT1G19320, AT1G30750, JASON, AT5G56240, GRP20, TTG1, AT1G04030, AT1G59960, AT5G62820, AT5G21030, AtCDC48B, AT2G42310, FLN1, CRT1a, MEE14, AT5G01170, XIK, AT5G03350,
AKRP, AT1G70770, ECA1, AT4G13996, AT1G77190, AT5G14240, AT3G56030, RUL1, AT2G34010, AT5G55400, HAI2, AT4G13220, DCL3, AT4G02100, LAZ5, AT1G31050, AT1G60690, AT3G06470, GC2, LSM6B, RAS1, AT5G02710, LURP1, AT2G18600, BNQ3,
AT5G41109, AT4G12450, CASP2, ABCB6, CDS4, AT5G57950, SOS5, AT3G11325, AT5G39790, AT5G60840, AT3G07320, AT4G28430, NRPD1B, AT5G35100, AT1G09280, IRE, FNR1, AT5G33280, WRKY65, AT5G10946, AT3G02330, ATJ6, AT1G06980, bHLH115, MSL6,
CRK31, AT5G45085, AT1G26930, APX1, Sadhu4-2, AT4G32600, E12A11, AT4G33060, AT5G10730, NOV, AT4G02540, AT3G01630, AT5G24870, LHCA4, HSP1, AT5G25230, AT3G10590, AT1G17450, AT3G19620, SR1, AT5G12940, BPM1, AT1G75150, AT3G15090, AT1G64405,
AT3G01490, AT1G73750, AT4G39570, AT4G17000, AT1G65090, AT5G06370, AT1G62420, IAA1, AT4G00890, AT5G46910, AT4G32480, CYP81F3, AT2G33840, TTN9, emb1473, AT3G07400, AT1G43070, FD1, AT4G39753, AT1G77010, AT1G53190, AT3G16660, AT5G24430, HB31, CNGC12,
INT2, NCED9, AVP1, AT2G06870, LCBK2, AT4G08895, AT1G48960, AT1G16445, AT2G38390, AT2G16300, NHO1, AT2G37730, AT1G33750, GTF2H2, RHS8, HAF01, AT5G63440, AT1G18420, RPA70C, THY-2, SP1L4, TRM7, AT4G01230, AT4G04630, ASP3,
AT4G39590, LINC4, AT2G17060, RR10, AT2G27160, AT2G07811, MIR390a, AT5G48412, AT1G70470, AT1G04445, AT4G26550, AT3G54470, PPC1, RKF1, AT4G14358, AT4G38690, AT2G39620, S6K2, AT1G10610, RDM1, AT1G55980, AT4G27240, AT3G10015, WRI1, AT5G26617,
GLIP7, AT2G23330, AT2G23300, AT2G19806, MCCA, AT2G03910, AT5G10504, AT5G38050, UMAMIT28, AT4G25210, AT1G10810, RPS17, NAC052, AT4G13840, AT5G54165, MSL4, IDL4, GATA4, AT1G26140, PYL13, AT1G05710, VIP1, AT3G19100, AT3G59870, XYLT,
AT2G35290, AT4G38540, COX6B, AT5G52390, HB33, AT5G25790, AT5G63680, CPI1, AT3G28155, AT4G03620, DUF2, AT3G55470, CALS1, AT5G19940, AT1G10000, ATGA2OX3, AT2G21780, AT2G28510, BGLU4, AT3G11460, AT1G11110, MEE29, AT5G10020, INDH, AT1G18610,
AT1G42410, AT1G05040, AT1G03920, AT4G16900, LHCB4.1, AT2G18670, AT3G54000, AT1G20540, AT4G39760, BSK1, CHLI1, UBC27, PEX14, ATL63, AT3G52460, AT2G41820, BRI1, AT1G14480, AT2G35050, RALFL22, AT1G05380, AT3G09030, XTH31, AT1G27900, AT2G28720,
OBP4, AT5G35995, AT5G07970, Hop1, AT5G63640, IPT1, AT1G35220, BT3, AT5G22140, AT2G30270, CYP705A28, TT7, AT4G16765, MAK10, AGP1, AT3G46370, AT1G73240, FBA5, MSRB5, AT3G10190, AT4G18540, UVH1, CYSD2, AT1G48840, HGL1,
PRP40A, AT5G67540, AT1G23149, AT1G24485, AT5G28237, AT2G05540, AT3G10530, AT3G61490, MIR2111a, APS4, AT1G62850, AT3G31940, AT2G22900, PBG1, PK1, AT1G30070, PD1, AT1G04960, AT2G16586, DFL2, AT1G48900, emb2737, AT5G51260, RL6, AT1G62863,
AT5G17540, MGT2, AT4G22030, AT5G53830, SON1, AT5G14940, AT2G36570, AT2G28620, BETA-VPE, DIN11, AT1G20550, AT3G53310, AT5G12260, AT1G29780, PPCK2, AT1G73320, DCL4, AT2G35450, BBX13, AT3G11280, LSM3B, AT4G13245, AT2G24250, AT1G30580, AT1G10880,
AT2G46250, MMT, AT2G13710, PMS1, AT1G09590, DOT4, KING1, AT5G54930, IMPA-1, BRL1, TWN2, AT5G04690, PAH1, ABF3, BON2, FLA12, AT1G15830, MSRA5, AT5G09720, AT4G18670, AT3G50590, DIC2, DAR3, AT1G32049, PGIP1,
AT2G25130, AT1G45545, AT5G52950, AT1G78060, ESL1, ILL2, CRK26, AT5G61910, ETFQO, PS2, AT5G09280, AT5G44585, AT4G05150, AT5G27860, AT1G11175, ACD5, AT1G22810, AT1G64620, UGT75B1, AT5G38344, IDH2, AT2G07360, AT2G29210, PME1, AT5G53380,
AT3G56300, AT2G46900, SRF8, AT4G14720, AT2G01080, AT1G71520, CUC2, AT3G50340, NRT2.7, AT2G17787, AT1G55880, AT2G21980, AT4G38310, BT2, NRT1.8, AT3G49540, YUC2, COPT5, AT5G16285, GTG2, UCC1, AT4G14350, NUC, AT1G60400, ELF4,
AT2G32280, AT2G31040, AT2G32450, AT3G23020, AT1G27930, COG0212, SHW1, AT2G42140, AT3G17845, AT3G52260, CHX23, NTH2, AT1G22030, AT5G43950, AN, SMB, TPP2, ABCG33, AT4G38370, SOS3, PABN1, AT3G42690, MYB101, GRX480, AT1G66070,
CHX6A, AT1G54650, AT4G33730, SAUR24, AT3G56610, HB26, AT4G19190, AT4G32285, AT3G55590, AT1G17300, AT1G09130, ATP-PRT2, AT1G71015, AT4G15730, AT5G09310, AT3G06670, AT2G45730, ARG1, AT3G07180, TSB2, AT1G36950, AT5G11610, AT1G20370, AT1G19060, AT1G75163,
RSR4, AT1G37999, CKS, ATHSRP54A, CYP705A3, AT3G01800, AT4G31030, UMAMIT12, ABCG19, P5CS1, BGLU29, AT2G09800, ICK5, CNGC1, AT3G44450, GTE7, AT5G09430, APY1, AT3G04903, AT1G12590, AT2G43590, AT2G32580, AT4G10320, AT5G40645, AT3G13965,
AIF1, UBC10, AT1G52430, MAX2, AT3G47490, AT1G31460, EMB1135, AT4G27390, FBH3, AT1G05205, AT2G36724, AT5G24350, HB27, AT1G07740, AT1G34160, AT1G77122, AT1G20360, AT4G19770, AT2G29040, AGO5, ADF10, AT3G52480, AT4G14160, AT4G29680, NFU5,
AT2G21860, TPX1, BET9, AT1G02550, ZIP4, ERF-1, AT1G53366, AT1G26218, CYP705A25, AT2G05790, AT2G15540, AT3G15910, ARF6, AT4G28740, AT4G21260, MSL5, ATB BETA, OCT6, AT2G30780, AT3G11990, AT4G37660, AT3G15550, AT1G04470, AT1G54240, RPL21C,
SPS3F, TRFL3, UVH6, AT1G69630, AT2G25280, AT3G59890, IQD29, AT4G05540, EMB975, AT1G01350, RIC7, AT1G08800, OFP1, AT3G48980, TLP-3, FBP7, CYP76C7, AT2G35460, ER-ANT1, CYP71A26, ARPN, AT5G03140, AT2G27630, ECT6, AT3G30120,
IRT1, AT5G63900, AT5G13500, LOB, KIN11, NAP1;1, AT5G35200, AT1G11940, AT2G42485, CuAO1, AT1G02330, AT1G15280, AT1G26410, ACA1, TBL41, ALC, HSP18.2, AT5G65620, AT1G60075, AT4G23500, AT1G32120, FRS3, AT4G38100, EB1a, ACS8,
AT1G10110, AT3G24530, AT4G17975, AT4G09870, CYP81H1, FAR1, EXL3, AT2G04490, GRP14, AT3G17830, IDD11, PLDP2, AT5G26114, BG3, BGLU41, AT5G03820, AT2G22360, CDSP32, HMA2, AT1G72740, PRR5, AT5G15880, CHAL, AT4G17440, AT2G33660,
AT1G80060, AT3G56680, AT4G13000, AT4G10596, RLP31, sks9, SPS1, AT3G58050, AT3G50880, AT5G20080, CA2, AT5G19810, AT3G18020, AT4G37553, AT1G21350, AT1G27170, ARF10, HCF243, AT3G04140, BLH8, AT5G48770, PDIL1-3, AT2G42150, GPT1, SPL7,
AT3G10080, EBP, GH9C2, AT4G04150, LysoPL2, AT4G20840, AT5G13240, AT5G52850, BAN, AT2G44730, SRF6, AT3G04000, AT4G12115, AT4G27090, MPK11, AIB, AT4G11940, AT1G29880, SNC4, AT1G05835, AT4G13590, AT1G07940, AT2G41830, ABCA1, CW7,
MIND, AT1G70360, AT5G14130, AT2G16360, GC6, LSF1, AT3G63070, ATG2, LOL2, FRD3, ATXR6, AT2G47320, CPSF30, GTE8, AT1G49015, AT4G25707, EXL2, AT2G07320, AT5G03610, AT4G26965, AT5G25570, TMK1, AT2G10950, AT2G23860, AT5G43040,
HSF4, AT3G21690, AT1G47980, RLP7, AT4G18380, COBL11, AT1G21440, AT3G49020, MYB99, AT1G01940, AT3G25680, SS2, AT1G14970, AT1G36730, CPK32, ECI1, AT1G05770, LRL1, AT5G64120, PTAC17, AT3G13600, AT5G08340, GDPD2, AFH1, AT3G59020,
AT3G52530, AT5G41140, RAD5, XDH2, AT5G08650, SRS2, AT1G32220, AT4G36660, AT4G22850, AOP3, AT5G49920, AT5G47900, AT1G05060, AT1G75650, CLE4, AT1G10538, AT2G47850, AT5G50410, JAZ5, SYN4, AT1G44020, G2484-1, AT1G73160, HSK, AT2G20970,
AT3G59040, CSLD3, AT4G30770, TH8, AT4G37690, LRX1, AT1G49570, AT1G60130, AT3G06920, AT5G58510, ATCSLA15, AT3G16200, AT1G28600, AT2G17020, SEC, AT4G33940, AT4G16105, AT1G58310, AT1G07990, AT3G06330, HDR, CDF1, AT2G43960, STY2, PLP5,
AT3G61280, AT3G52800, CRF2, AT1G21000, AT3G51710, AT5G33330, AT5G49640, NRPA2, AT1G20790, UXS5, AT1G29465, ABCA6, AT3G55840, AT2G28360, AT2G18830, AT3G25790, LOH1, CHX25, AT1G27890, AT5G16700, SAY1, AT5G08050, AT2G28507, AT3G15534, AT4G14970,
CHR11, IQD22, NCED4, CNGC18, AT5G42170, RSZ22a, AT5G45560, AT1G72500, AT4G34215, CYP79B3, AT5G49334, OZF2, AT3G13990, MBP1, AT3G03940, AT3G60480, RLF, AT5G26250, AT1G36980, AT4G10070, AT1G31730, PAL1, AT3G05152, AT3G59120, CYP76C1,
CSLB04, LBD25, AT4G35320, WOX7, UNE17, AT1G64600, AT1G77280, AT5G08780, AT4G35270, CLT3, SHS1, AT5G62150, cwINV4, AT5G24240, AT3G31425, AT3G24790, SNL1, ACBP3, AT3G57790, AT3G50160, AT2G39400, AT1G67325, AT5G32600, AT3G22968, AT4G26790,
AT3G24710, U2AF35B, AT2G34340, MAKR3, AT5G54480, AT3G41979, PLL2, Tic22-IV, AGL19, AT3G24740, KUF1, AT4G38020, AGP17, NRAMP1, AT3G59650, SUVH4, AT2G24360, BGAL3, AT5G14280, HMGA, HB-3, AT5G58100, AT3G14600, AT4G16060, UGT78D2,
AT5G65660, AT2G23820, TOPP9, CRK36, AK-HSDH I, AT1G15480, AT5G16680, AT5G13430, AT4G28100, AT4G31200, AT1G70720, SGR4, AT2G23450, ATPK7, AT5G44540, AT5G02430, AT5G19920, OPT6, FRL2, FP3, AT4G03630, NAP57, AT1G20380, AT5G12000, COL4,
AT5G42210, U11/U12-31K, AT3G28350, AT5G41020, AT5G10830, AT1G18910, AT5G31122, AT5G31919, AT3G46280, ABCB26, AT5G21940, SOG1, RLP37, MAPKKK15, CYP702A7P, AT1G45234, AT3G19880, STP12, AT2G05920, AT1G24350, AT3G09080, PHOS34, AtCaN2, AT3G02340, AT5G66650,
AT3G60935, AT5G52420, AT4G19500, AT4G26860, CYP96A5, AT4G03010, AT4G15650, CNX5, GLN1;4, CYP705A2, AT4G09965, BIL4, AT1G05370, AT3G50300, AT1G44835, HB-2, SBE2.2, FBS1, P4H13, AT3G12010, AT2G20400, AT1G62050, AT5G09710, CIPK22, AT2G25970,
AT3G45410, CYP77A6, AT5G60580, AT3G09760, AT2G33430, AT5G45500, PDH-E1 BETA, AT3G27870, AT4G14470, AT2G15327, AT5G09760, ABCG13, SULTR3;2, AT1G50120, AT1G08592, KEA5, ACS9, ABCG10, ENODL17, AT1G64561, AT2G25910, AT5G50500, CHR17, AT1G43810, GA20OX3,
EXO70H1, AT2G46810, BIN4, GEA6, AT5G53710, AT5G24250, AT1G07920, BAP2, MYB28, AT1G76270, NRPD2A, AT3G22440, AT3G49307, AT1G68862, AT5G42420, AT5G67220, AT3G14431, AT1G72270, AT1G69587, AT3G12143, AT5G46170, ARFB1A, SIGC, AT5G02870, CDKB2;2,
BAG6, SPL5, AGO2, AT3G27700, AT5G17840, UBQ1, AT1G41720, PAP28, AT1G13830, GEM, AT1G21722, AT1G15470, AT3G53950, CYTOSLEEPER, AT3G07820, AT3G28850, AT4G16650, AT2G21160, AT4G29240, AT4G21060, CPK6, CRF3, AT2G16668, WRKY62, FD4,
LpxB, BLH2, AT4G21902, CYP77A4, CPL3, MDAR6, ELF4-L3, AT5G02890, PUB9, RIC1, AT2G32240, AT1G75620, AT1G50740, AT3G10300, AT5G29635, AT1G21323, AUX1, APG5, RAN1, AT4G21700, AT2G43990, AT5G55040, REN1, RSZ21, AT2G31150,
AT4G36050, AT2G04845, AT5G64552, RLP36, AT5G65500, AT4G11211, AT5G09210, AT3G45260, AT3G13226, AT2G25790, BBX12, SDR2, AT2G30480, BTS, WRKY21, AT2G32560, MMP, PDIL1-6, AT2G47440, SWA1, AKN2, SAG29, AT5G01215, AT2G42750, PR5,
KUP5, SERK4, AT5G63700, AT3G25150, AT5G41390, NFU4, AT1G56145, AT1G60505, CRK12, AT1G06710, YLMG1-1, AT3G58420, AT3G06710, AT5G57890, ARF1, CSD2, AT1G48650, AT1G50450, LAG13, AT3G03680, IBH1, GH9B6, CAT6, TCP24, AT4G29400,
AT5G13260, EDR2, AT5G24690, DOF2, AT5G44230, AT4G23050, HD1, HB6, UVH3, AT1G04720, AT1G33020, AT3G60318, AT5G23430, AT4G08940, AT3G16230, AT4G38050, MOT1, TPL, AT5G45428, RBX1, AT5G61360, AT4G18490, MYB77, AT4G31340, BGAL8,
ATZW10, AT3G18350, AT1G22670, RLK4, AT1G19340, STRS1, HAI3, MAN1, AGF2, ERG28, AT1G22610, AT1G75670, AT1G64840, CYP86A8, AT1G33475, AT2G07687, EXPA6, AT3G02820, AGO10, EMS1, AT1G15970, AT1G29680, IPT9, VAMP711, AT5G56990,
TLP6, AT1G76510, CDKE;1, TPR12, AT5G05330, AT3G09320, AT3G17998, ESP3, AT5G55690, PUB22, AT4G20450, AT2G10990, GLR1.4, ERF71, WNK1, AT3G08910, AT3G12440, RALFL26, AT3G51110, AT4G19720, AT4G26670, AT3G59750, AT3G09570, AT5G10310, RHS14,
HKL1, AT3G48380, ABI3, AT5G61620, NRS/ER, AT5G03230, F8H, AT2G31210, AT3G56900, AT5G43930, ABCC10, MEE55, AT2G34810, AT2G13115, APRR2, AT1G23780, AT1G11900, AT3G62570, AT4G00960, PHT4;2, CYP71A14, AT1G67280, mSFC1, CYCB3;1, CYP51G1,
AT3G63270, AT3G22550, AT4G38710, AT2G30310, AT4G21926, SK10, AT4G32510, CYP705A4, AGP18, GlcNAc1pUT2, AT3G63290, AT3G09040, NFD1, APRL5, AT2G39650, scpl20, AT5G48320, NRT2.5, AT1G53780, AT2G39980, AT1G49700, AT5G64710, PUB19, AT5G42010, AT1G19715,
PRD1, MSH6, AGD1, ACX4, AT1G47300, ABCC12, AT5G43105, AT5G21100, AT2G23160, AT1G71970, GAPC1, AT2G33350, AT4G40000, ACX5, CB5-A, EMB1080, AT4G19220, NIP5;1, AT1G05670, NPY3, CVP2, BAG1, RPS2, AT5G48730, AT2G33650,
AT3G02890, RSW3, ARF17, AT4G06748, AT5G65840, RDR2, MBD5, PLDDELTA, AT1G53080, AT2G16580, AT1G50080, SUVH9, HSFA7A, AT3G29150, AT3G08650, AT5G42150, IBS1, AT4G34140, AT2G15690, CBP60G, DDI1, Nek7, AT1G54200, AT2G27285, MVP1,
GLU2, AT2G01610, PTAC2, AT3G46420, NF-YC8, ESP, COPT1, AT5G24840, AT4G19730, AT4G17020, UCH3, AT3G47800, AT4G25770, GPX7, AT5G06380, AT5G02640, AT5G41750, TRM25, GPRI1, AT1G10660, NAC004, AT2G21720, CYP78A9, AT1G14205, SGA2,
AT3G05000, LCD1, AT4G20760, AT4G13550, AT5G45116, AT5G54585, AT2G03140, AT5G10070, CYP71B22, SYNC3, AT2G26355, AT2G45750, AT4G36000, AT4G33585, STS, RLP18, AT4G07521, ATHXK4, AT1G10160, AT3G14075, AT4G12005, AT5G08680, AT1G12500, IDD5, AT3G14490,
AT2G24330, CYP71B18, AT1G19620, EPS1, IBM1, MOL1, AT1G32360, AT2G46890, AT2G33847, AT1G61260, AT3G59710, HA2, RLP34, CLC-C, TLP1, AT5G20870, NPC5, CAT2, AT3G58390, ATGRIP, TSL, scpl37, DUT1, AT1G70750, AT3G23600,
AT4G24265, POP1, HISN5B, AT5G25050, AUG3, AT2G19260, QKY, PME5, GRF1, TBP1, AT5G65560, AT3G01516, AT5G01445, AT3G20898, AT3G06750, AT4G26555, AT5G65540, AT5G35603, CPUORF47, AT4G36580, AT4G15460, AT1G09190, DML2, APEM9, AT3G15490,
AT5G58980, AT4G30170, GPAT9, GulLO6, AT5G27920, AT2G13623, LEC2, AT2G17280, MBF1C, AT1G72620, AT2G11930, cPT4, SCRL11, AT1G26530, AT5G15740, AT4G08540, AT5G04000, AT3G15530, AT5G23750, AT5G40490, AT2G46735, AT3G63240, AT4G04255, UGT76D1, AT3G02670,
AT1G50220, AT1G15140, TIF3H1, UBC7, AT5G45220, AT4G02880, AT3G05940, AT4G31520, RLP29, AT4G16490, AT2G01050, AT5G08390, AT1G63570, AT3G27640, AT3G43715, AT4G21500, AT5G53340, AT4G36180, ADC2, APL2, AT5G22620, AT5G37860, AT4G29980, AT1G13910, AT5G15400
